Organism: Homo sapiens
Source: HGNC gene groups

Members (2):
- MIR33A
- MIR33B

Gene group: MicroRNA MIR33 family (MIR33)
miR-33 is a family of microRNA precursors, which are processed by the Dicer enzyme to give mature microRNAs. miR-33 is found in several animal species, including humans. In some species there is a single member of this family which gives the mature product mir-33. In humans there are two members of this family called mir-33a and mir-33b, which are located in intronic regions within two protein-coding genes for Sterol regulatory element-binding proteins (SREBP-2 and SREBP-1) respectively. References: PMID:20732877, PMID:21576456.
Identifier: HGNC group 1742
Parent terms: subgroup of MicroRNAs (MIR)
